Organism: Caenorhabditis elegans
Source: WormBase phenotype annotations

Genes whose perturbation gives this phenotype (205):
- abcf-1: (RNAi) WBPaper00038381
- act-5: (RNAi) WBPaper00038381
- ani-2: (RNAi) WBPaper00038381
- apb-1: (RNAi) WBPaper00038381
- arf-1: (RNAi) WBPaper00038381
- arf-5: (RNAi) WBPaper00038381
- arp-11: (RNAi) WBPaper00038381
- atad-3: (RNAi) WBPaper00038381
- atp-1: (RNAi) WBPaper00038381
- atp-2: (RNAi) WBPaper00038381
- atp-3: (RNAi) WBPaper00038381
- atp-4: (RNAi) WBPaper00038381
- atx-2: (RNAi) WBPaper00038381
- B0041.9: (RNAi) WBPaper00038381
- B0250.19: (RNAi) WBPaper00038381
- B0412.6: (RNAi) WBPaper00038381
- B0412.7: (RNAi) WBPaper00038381
- byn-1: (RNAi) WBPaper00038381
- C05C8.7: (RNAi) WBPaper00038381
- C16A3.11: (RNAi) WBPaper00038381
- C37C3.2: (RNAi) WBPaper00038381
- C47G2.3: (RNAi) WBPaper00038381
- ccm-3: (RNAi) WBPaper00038381
- cct-1 (T-complex protein 1 subunit alpha): (RNAi) WBPaper00038381
- cct-5: (RNAi) WBPaper00038381
- cct-6 (T-complex protein 1 subunit zeta): (RNAi) WBPaper00038381
- chc-1: (RNAi) WBPaper00038381
- cmd-1: (RNAi) WBPaper00038381
- col-131: (RNAi) WBPaper00038381
- copa-1: (RNAi) WBPaper00038381
- copb-1: (RNAi) WBPaper00038381
- copb-2: (RNAi) WBPaper00038381
- copd-1: (RNAi) WBPaper00038381
- copg-1: (RNAi) WBPaper00038381
- copz-1: (RNAi) WBPaper00038381
- D1007.20: (RNAi) WBPaper00038381
- dars-1: (RNAi) WBPaper00038381
- dyn-1: (RNAi) WBPaper00038381
- E03H4.8: (RNAi) WBPaper00038381
- eef-1G: (RNAi) WBPaper00038381
- egg-3: (RNAi) WBPaper00038381
- egl-45: (RNAi) WBPaper00038381
- eif-1: (RNAi) WBPaper00038381
- eif-2Bdelta: (RNAi) WBPaper00038381
- eif-2gamma: (RNAi) WBPaper00038381
- erfa-3: (RNAi) WBPaper00038381
- F01G10.9: (RNAi) WBPaper00038381
- F49C12.12: (RNAi) WBPaper00038381
- F54E7.11: (RNAi) WBPaper00038381
- F59C6.12: (RNAi) WBPaper00038381
- fars-1: (RNAi) WBPaper00038381
- fib-1 (rRNA 2'-O-methyltransferase fibrillarin): (RNAi) WBPaper00038381
- gbf-1: (RNAi) WBPaper00038381
- gck-1: (RNAi) WBPaper00038381
- ggtb-1: (RNAi) WBPaper00038381
- gld-1: (RNAi) WBPaper00038381
- glp-4: (RNAi) WBPaper00038381
- hmgr-1: (RNAi) WBPaper00038381
- hmgs-1: (RNAi) WBPaper00038381
- hrpr-1: (RNAi) WBPaper00038381
- hsp-4: (RNAi) WBPaper00038381
- ifg-1: (RNAi) WBPaper00038381
- ima-3: (RNAi) WBPaper00038381
- imb-3: (RNAi) WBPaper00038381
- inx-14 (Innexin-14): (RNAi) WBPaper00038381
- kars-1: (RNAi) WBPaper00038381
- kdp-1: (RNAi) WBPaper00038381
- lars-1 (Leucine--tRNA ligase): (RNAi) WBPaper00038381
- let-607: (RNAi) WBPaper00038381
- let-70: (RNAi) WBPaper00038381
- let-711: (RNAi) WBPaper00038381
- lin-3 (EGF-like domain-containing protein;Protein lin-3): (RNAi) WBPaper00038381
- lin-41: (RNAi) WBPaper00038381
- lpd-2: (RNAi) WBPaper00038381
- lpd-7: (RNAi) WBPaper00038381
- mdt-17: (RNAi) WBPaper00038381
- mog-7: (RNAi) WBPaper00038381
- mrps-10: (RNAi) WBPaper00038381
- mup-2: (RNAi) WBPaper00038381
- nars-1: (RNAi) WBPaper00038381
- ndub-10: (RNAi) WBPaper00038381
- ned-8: (RNAi) WBPaper00038381
- nhr-112: (RNAi) WBPaper00038381
- npp-7: (RNAi) WBPaper00038381
- orai-1: (RNAi) WBPaper00038381
- paa-1: (RNAi) WBPaper00038381
- pas-6: (RNAi) WBPaper00038381
- pat-10: (RNAi) WBPaper00038381
- pat-3: (RNAi) WBPaper00038381
- pat-4: (RNAi) WBPaper00038381
- pbs-1: (RNAi) WBPaper00038381
- pbs-5: (RNAi) WBPaper00038381
- perm-5: (RNAi) WBPaper00038381
- pes-8: (RNAi) WBPaper00038381
- pigb-1: (RNAi) WBPaper00038381
- plc-3: (RNAi) WBPaper00038381
- plrg-1: (RNAi) WBPaper00038381
- pod-1: (RNAi) WBPaper00038381
- prp-4: (RNAi) WBPaper00038381
- prp-8: (RNAi) WBPaper00038381
- puf-3: (RNAi) WBPaper00038381
- R151.11: (RNAi) WBPaper00038381
- R151.12: (RNAi) WBPaper00038381
- R151.13: (RNAi) WBPaper00038381
- rab-11.1: (RNAi) WBPaper00038381
- rab-5: (RNAi) WBPaper00038381
- ran-1: (RNAi) WBPaper00038381
- rbx-1: (RNAi) WBPaper00038381
- rei-2: (RNAi) WBPaper00038381
- rhgf-3: (RNAi) WBPaper00038381
- ribo-1: (RNAi) WBPaper00038381
- rike-1: (RNAi) WBPaper00038381
- rme-8: (RNAi) WBPaper00038381
- rpb-11: (RNAi) WBPaper00038381
- rpb-2: (RNAi) WBPaper00038381
- rpc-2 (DNA-directed RNA polymerase subunit beta): (RNAi) WBPaper00038381
- rpc-25: (RNAi) WBPaper00038381
- rpl-10L: (RNAi) WBPaper00038381
- rpl-11.1: (RNAi) WBPaper00038381
- rpl-14: (RNAi) WBPaper00038381
- rpl-18: (RNAi) WBPaper00038381
- rpl-18A: (RNAi) WBPaper00038381
- rpl-19: (RNAi) WBPaper00038381
- rpl-21 (Large ribosomal subunit protein eL21): (RNAi) WBPaper00038381
- rpl-22 (Large ribosomal subunit protein eL22): (RNAi) WBPaper00038381
- rpl-23: (RNAi) WBPaper00038381
- rpl-23A.2: (RNAi) WBPaper00038381
- rpl-3: (RNAi) WBPaper00038381
- rpl-30: (RNAi) WBPaper00038381
- rpl-35: (RNAi) WBPaper00038381
- rpl-36: (RNAi) WBPaper00038381
- rpl-36A: (RNAi) WBPaper00038381
- rpl-4: (RNAi) WBPaper00038381
- rpl-5: (RNAi) WBPaper00038381
- rpl-6: (RNAi) WBPaper00038381
- rpl-7 (Large ribosomal subunit protein uL30): (RNAi) WBPaper00038381
- rpl-7A: (RNAi) WBPaper00038381
- rpl-8: (RNAi) WBPaper00038381
- rpl-9: (RNAi) WBPaper00038381
- rplp-0: (RNAi) WBPaper00038381
- rpn-1: (RNAi) WBPaper00038381
- rpn-2: (RNAi) WBPaper00038381
- rpn-3: (RNAi) WBPaper00038381
- rpn-7: (RNAi) WBPaper00038381
- rps-11: (RNAi) WBPaper00038381
- rps-12: (RNAi) WBPaper00038381
- rps-13: (RNAi) WBPaper00038381
- rps-14: (RNAi) WBPaper00038381
- rps-16: (RNAi) WBPaper00038381
- rps-17: (RNAi) WBPaper00038381
- rps-18: (RNAi) WBPaper00038381
- rps-2: (RNAi) WBPaper00038381
- rps-21: (RNAi) WBPaper00038381
- rps-24: (RNAi) WBPaper00038381
- rps-28: (RNAi) WBPaper00038381
- rps-29: (RNAi) WBPaper00038381
- rps-3: (RNAi) WBPaper00038381
- rps-6: (RNAi) WBPaper00038381
- rpsa-1: (RNAi) WBPaper00038381
- rrsr-1: (RNAi) WBPaper00038381
- sar-1: (RNAi) WBPaper00038381
- sec-12: (RNAi) WBPaper00038381
- sec-23: (RNAi) WBPaper00038381
- sec-24.1: (RNAi) WBPaper00038381
- sec-61.A: (RNAi) WBPaper00038381
- sftb-1: (RNAi) WBPaper00038381
- skp-1 (mammalian SKIP (Ski interacting protein) homolog): (RNAi) WBPaper00038381
- sly-1: (RNAi) WBPaper00038381
- smgl-1: (RNAi) WBPaper00038381
- snap-1: (RNAi) WBPaper00038381
- snap-29: (RNAi) WBPaper00038381
- snr-4: (RNAi) WBPaper00038381
- snr-6: (RNAi) WBPaper00038381
- spcs-2: (RNAi) WBPaper00038381
- spcs-3 (Signal peptidase complex subunit 3): (RNAi) WBPaper00038381
- spg-7: (RNAi) WBPaper00038381
- spk-1: (RNAi) WBPaper00038381
- stt-3: (RNAi) WBPaper00038381
- syf-3: (RNAi) WBPaper00038381
- syx-4: (RNAi) WBPaper00038381
- T01C3.11: (RNAi) WBPaper00038381
- T05H4.11: (RNAi) WBPaper00038381
- T07A9.14: (RNAi) WBPaper00038381
- tag-307: (RNAi) WBPaper00038381
- timm-23: (RNAi) WBPaper00038381
- tomm-40: (RNAi) WBPaper00038381
- tost-1: (RNAi) WBPaper00038381
- ttr-14: (RNAi) WBPaper00038381
- uba-1: (RNAi) WBPaper00038381
- ubq-1 (Ubiquitin-related): (RNAi) WBPaper00038381
- unc-32: (RNAi) WBPaper00038381
- utp-14: (RNAi) WBPaper00038381
- vha-1: (RNAi) WBPaper00038381
- vha-12: (RNAi) WBPaper00038381
- vha-13: (RNAi) WBPaper00038381
- vha-14: (RNAi) WBPaper00038381
- vha-19: (RNAi) WBPaper00038381
- vha-4: (RNAi) WBPaper00038381
- vha-9: (RNAi) WBPaper00038381
- wee-1.3: (RNAi) WBPaper00038381
- Y24D9A.10: (RNAi) WBPaper00038381
- Y24D9A.9: (RNAi) WBPaper00038381
- Y32G9B.1: (RNAi) WBPaper00038381
- Y54G2A.15: (RNAi) WBPaper00038381
- Y57E12AL.6: (RNAi) WBPaper00038381

Phenotype: diplotene region organization variant
Animals exhibit variations from control animals in the organization of the germ cell nuclei in the gonad that are in the diplotene stage. In C. elegans the diplotene region follows the pachytene region and occurs just distal to, and coincident with, the loop in the gonad arm. In the diplotene region germ cell compartments become organized into a single file.
Identifier: WBPhenotype:0001950
Parent terms: is a gonad morphology variant; is a diplotene progression during oogenesis variant
